# Hsa circ 0010729

Organism: Homo sapiens
Source: miEAA, NPInter mature

microRNAs (1):
- hsa-miR-186-3p
